# childhood astrocytic tumor

Organism: Rattus norvegicus
Source: Alliance of Genome Resources disease annotations
Evidence codes: IEA electronic annotation

Associated genes (1):
- Rtel1 (regulator of telomere elongation helicase 1): implicated via orthology, IEA based on RTEL1 (Hsa)

Identifier: DOID:3079
Synonyms: juvenile astrocytoma; pediatric astrocytoma
Parent terms: is a malignant astrocytoma
